# protein kinase activator activity

Organism: Saccharomyces cerevisiae S288C
Source: Gene Ontology annotations
Aspect: molecular function
Evidence codes: IBA biological aspect of ancestor; IDA direct assay; IEA electronic annotation; IMP mutant phenotype; ISS sequence or structural similarity

Binds to and increases the activity of a protein kinase, an enzyme which phosphorylates a protein.

Genes annotated directly (17):
- GCN1 (Gcn1p): enables, IEA
- SLI15 (Sli15p): enables, IMP PMID:10385519
- BEM1 (phosphatidylinositol-3-phosphate-binding protein BEM1): enables, IDA (part of establishment of cell polarity; has input CLA4) PMID:28304276
- RPP1A (ribosomal protein P1 RPP1A): enables, IDA PMID:24391917; IBA
- SSP2 (Ssp2p): enables, IDA (has input SMK1) PMID:28223369
- DPB11 (protein kinase activating protein DPB11): enables, IDA PMID:18922789
- MOB1 (Mob1p): enables, IBA
- DDC1 (Ddc1p): enables, IDA PMID:31340146
- RPP1B (ribosomal protein P1 RPP1B): enables, IBA; ISS PMID:24391917
- ATG17 (protein kinase regulatory subunit ATG17): enables, IMP PMID:10995454; IBA
- SSK1 (mitogen-activated protein kinase kinase kinase SSK1): enables, IDA PMID:9482735; IDA (part of cellular hyperosmotic response; part of regulation of p38MAPK cascade) PMID:9482735; IMP PMID:9482735; IBA
- SPO13 (Spo13p): enables, IDA (has input CDC5) PMID:38413836
- CKS1 (cyclin-dependent protein kinase regulatory subunit CKS1): enables, IDA PMID:10913169; IEA
- RPP2A (ribosomal protein P2 RPP2A): enables, ISS PMID:24391917
- RPP2B (ribosomal protein P2 RPP2B): enables, IDA PMID:24391917
- STD1 (Std1p): enables, IDA PMID:12618390
- MOB2 (Mob2p): enables, IDA PMID:12196508; IBA; IEA

Complexes and other annotated entities (1):
- CBK1-MOB2 kinase complex: enables, IDA PMID:25966461

Further genes annotated to more specific terms (9):
TFB3, DNA2, HYM1, RHB1, BUR2, SNF4, LST8, CTK2, DBF4

Identifier: GO:0030295
Parent terms: is a kinase activator activity; is a protein kinase regulator activity
Child terms with annotated genes: protein serine/threonine kinase activator activity (11)
